Organism: Mus musculus
Source: singleCellBase
Tissue: Skeletal muscle

Markers, PMID 30922843 (3):
- S100a9 (S100 calcium binding protein A9 (calgranulin B))
- S100a8 (S100 calcium binding protein A8 (calgranulin A))
- Cd14 (CD14 antigen)

Cell type: Neutrophils, Skeletal muscle
Papers: High-Dimensional Single-Cell Cartography Reveals Novel Skeletal Muscle-Resident Cell Populations
